# GO0008967 phosphoglycolate phosphatase activity

Organism: Homo sapiens
Source: miEAA, miRWalk GO mature

microRNAs (6):
- hsa-miR-92a-3p
- hsa-miR-93-5p
- hsa-miR-375-3p
- hsa-miR-484
- hsa-miR-30d-5p
- hsa-miR-342-3p
